# abnormal number of teeth

Organism: Homo sapiens
Source: Harmonizome dataset GWASdb SNP-Phenotype Associations
Set type: phenotype
Association: gene-phenotype associations by manual GWAS curation
Measurement: genetic association by data aggregation from genome-wide association and other genetic association studies

The presence of an altered number of of teeth. (Human Phenotype Ontology, HP_0006483)

Genes (21):
- THSD7B (thrombospondin type 1 domain containing 7B)
- GRIN2B (glutamate ionotropic receptor NMDA type subunit 2B)
- MAP3K9 (mitogen-activated protein kinase kinase kinase 9)
- DLGAP1 (DLG associated protein 1)
- ERBB2 (erb-b2 receptor tyrosine kinase 2)
- LUZP2 (leucine zipper protein 2)
- AK9 (adenylate kinase 9)
- OFCC1 (orofacial cleft 1 candidate 1 (pseudogene))
- SMTNL2 (smoothelin like 2)
- GRIK4 (glutamate ionotropic receptor kainate type subunit 4)
- DTX3L (deltex E3 ubiquitin ligase 3L)
- APOLD1 (apolipoprotein L domain containing 1)
- ZBTB24 (zinc finger and BTB domain containing 24)
- THBS4 (thrombospondin 4)
- SAMSN1 (SAM domain, SH3 domain and nuclear localization signals 1)
- TBC1D10C (TBC1 domain family member 10C)
- DPYD (dihydropyrimidine dehydrogenase)
- P2RX4 (purinergic receptor P2X 4)
- RBFOX1 (RNA binding fox-1 homolog 1)
- FAM162A (family with sequence similarity 162 member A)
- TEAD1 (TEA domain transcription factor 1)

Link: http://jjwanglab.org/gwasdb/gwasdb2/gwasdb2/go_trait/HP:0006483
